Organism: Homo sapiens
Source: miEAA, miRPathDB KEGG mature

microRNAs (5):
hsa-miR-6850-3p, hsa-miR-4632-3p, hsa-miR-4508, hsa-miR-125a-5p, hsa-miR-4661-5p

microRNA set: Glycerophospholipid metabolism
